microRNA set: GO0033268 node of ranvier
Species: Homo sapiens
Database: miEAA, miRWalk GO mature

microRNAs (16):
hsa-miR-1229-3p, hsa-miR-138-5p, hsa-miR-148b-3p, hsa-miR-155-5p, hsa-miR-18a-3p, hsa-miR-193b-3p, hsa-miR-21-5p, hsa-miR-222-3p, hsa-miR-25-3p, hsa-miR-26b-5p, hsa-miR-29a-3p, hsa-miR-30a-5p, hsa-miR-30c-5p, hsa-miR-375-3p, hsa-miR-423-5p, hsa-miR-9-5p
